Gene set: Prenatal Lethality (MP:0002080)
Species: Mus musculus
Database: Enrichr library KOMP2 Mouse Phenotypes 2022
Set type: genes associated with a phenotype
Resource: https://www.mousephenotype.org/

Genes (23):
- Cox18 (cytochrome c oxidase assembly protein 18)
- Tm2d1 (TM2 domain containing 1)
- Pitx2 (paired-like homeodomain transcription factor 2)
- Cox7c (cytochrome c oxidase subunit 7C)
- Cnep1r1 (CTD nuclear envelope phosphatase 1 regulatory subunit 1)
- Smarcd3 (SWI/SNF related BAF chromatin remodeling complex subunit D3)
- Tm2d2 (TM2 domain containing 2)
- Ttc7b (tetratricopeptide repeat domain 7B)
- Ndufs6 (NADH:ubiquinone oxidoreductase core subunit S6)
- Phgdh (3-phosphoglycerate dehydrogenase)
- Ambra1 (autophagy/beclin 1 regulator 1)
- Mrps18c (mitochondrial ribosomal protein S18C)
- Pfdn5 (prefoldin 5)
- Wdr59 (WD repeat domain 59)
- Ly6e (lymphocyte antigen 6 family member E)
- Gfi1b (growth factor independent 1B)
- Vps26c (VPS26 endosomal protein sorting factor C)
- Plod2 (procollagen lysine, 2-oxoglutarate 5-dioxygenase 2)
- Rab40c (Rab40C, member RAS oncogene family)
- Copb2 (COPI coat complex subunit beta 2)
- Vps36 (vacuolar protein sorting 36)
- Utp20 (UTP20 small subunit processome component)
- Shmt2 (serine hydroxymethyltransferase 2 (mitochondrial))
